# GO0001101 response to acid

Organism: Mus musculus
Source: miEAA, miRWalk GO mature

microRNAs (16):
mmu-miR-15a-5p, mmu-miR-16-5p, mmu-miR-181a-1-3p, mmu-miR-181a-5p, mmu-miR-195a-5p, mmu-miR-210-3p, mmu-miR-301b-3p, mmu-miR-30e-5p, mmu-miR-340-5p, mmu-miR-34a-5p, mmu-miR-34c-5p, mmu-miR-425-5p, mmu-miR-449a-5p, mmu-miR-497a-5p, mmu-miR-503-5p, mmu-miR-9-5p
